GO term: pheromone receptor activity
Species: Sus scrofa
Database: Gene Ontology annotations
Description: Combining with a pheromone to initiate a change in cell activity. A pheromone is a substance used in olfactory communication between organisms of the same species eliciting a change in sexual or social behavior.
Identifier: GO:0016503
Parent terms: is a G protein-coupled receptor activity
Aspect: molecular function
Evidence codes: IEA electronic annotation

Genes annotated directly: enables, IEA (29):
A0A0G3VP86, A0A286ZK60, A0A4X1TCW8, A0A5G2QSX8, A0A5G2QUY4, A0A5G2QWB9, A0A5G2R1D2, A0A5G2R3U8, A0A5G2R4T5, A0A5G2R4Y4, A0A5G2RA86, A0A8D0MHF4, A0A8D0QSD6, A0A8D1III2, A0A8W4FCA4, A0A8W4FCS3, A0A8W4FFS3, A0A8W4FHR2, A0A8W4FK54, A0A8W4FLP8, A0A8W4FQA0, LOC100520313, LOC100622750, LOC100624632, LOC100738814,
LOC100738896, LOC102167894, LOC110261298, LOC110261364
